Gene list: regulation of meiotic cell cycle (GO:0051445)
Species: Caenorhabditis elegans
Database: WormEnrichr library GO Biological Process AutoRIF
Set type: genes linked to the term through PubMed papers that mention both

Genes (185):
egg-5, mdf-1, gsp-1, set-1, mpk-1, ani-3, lig-4, dpy-28, clh-3, lin-12, fasn-1, dsb-2, tyms-1, taf-4, puf-8, mbk-2, plk-2, him-10, ddb-1, par-4, ceh-32, spe-9, emb-27, gld-1, cav-1,
unc-116, lem-2, exo-3, vbh-1, lmn-1, let-607, tac-1, iffb-1, kin-1, cki-1, cdt-1, sun-1, meg-1, lab-1, cls-2, xnd-1, pgl-1, ifet-1, let-418, plk-1, F15E6.3, ufd-1, tra-1, npp-16, ani-1,
fem-1, ani-2, lrr-1, tcer-1, mus-101, pie-1, ccep-290, pcn-1, alfa-1, cku-80, ipp-5, tcc-1, wee-1.3, fbf-2, smc-5, cul-3, chin-1, cul-2, pos-1, pkc-3, atl-1, let-60, air-2, sep-1, kri-1,
nos-2, wrn-1, ego-2, wdr-46, pal-1, ppk-1, sygl-1, gfi-3, gck-3, lem-3, cdk-2, him-8, mett-10, cki-2, clc-1, cdc-25.2, mel-26, F46C5.9, smc-4, oma-2, him-6, ubxn-3, hlh-29, fog-3, rog-1,
mec-1, spo-11, fzy-1, mei-1, egl-1, rfl-1, fbf-1, vab-1, htp-3, zyg-9, daf-18, zyg-12, farl-11, cul-4, lin-41, rab-5, cdc-48.1, cbs-2, ubc-18, cbs-1, polh-1, hecd-1, chs-1, goa-1, mix-1,
ama-1, mes-2, glp-1, hlh-25, cyb-1, gsp-2, fem-3, cgh-1, rec-8, hal-3, cdc-25.3, sir-2.1, sgo-1, gmn-1, unc-75, chk-1, skpt-1, C25G6.3, zyg-1, cyb-3, lys-4, wapl-1, daf-16, ify-1, spn-4,
gld-2, egg-3, mex-5, nos-1, cku-70, emr-1, lin-5, fog-2, such-1, mes-4, ife-1, emb-30, oma-1, gld-3, lin-23, zif-1, dsb-1, dyn-1, set-2, cdc-48.2, gei-17, gpr-1, mex-3, glp-4, cye-1,
cdc-25.1, brc-1, egg-4, mdf-2, mei-2, air-1, prom-1, spe-44, ced-13, cdk-1
